microRNA: gga-miR-12266-5p
Species: Gallus gallus
Database: miRDB v6.0
Method: targets predicted by MirTarget, scored from 50 to 100; a score above 80 is most likely real

Predicted targets, score 80 to 90 (18):
- ST3GAL2 (ST3 beta-galactoside alpha-2,3-sialyltransferase 2)
- HDAC2 (histone deacetylase 2)
- TFPI2 (tissue factor pathway inhibitor 2)
- LOC420419 (mitogen-activated protein kinase kinase kinase 3-like)
- GAB2 (GRB2 associated binding protein 2)
- FAM3C (family with sequence similarity 3, member C)
- TMEM94 (transmembrane protein 94)
- ABRA (actin binding Rho activating protein)
- CPTP (ceramide-1-phosphate transfer protein)
- ZBTB46 (zinc finger and BTB domain containing 46)
- DICER1 (dicer 1, ribonuclease III)
- GDAP1 (ganglioside induced differentiation associated protein 1)
- ZNF704 (zinc finger protein 704)
- ADRA1B (adrenoceptor alpha 1B)
- SLC4A10 (solute carrier family 4 member 10)
- ZNF385D (zinc finger protein 385D)
- DNAAF9 (dynein axonemal assembly factor 9)
- FAM129A (family with sequence similarity 129 member A)

Predicted targets, score 90 to 100 (4):
CBLL1 PPP4R3A USP6 ZBTB7C

Transcript models since retired from RefSeq, score 80 or more (11):
XM_004946741 XM_015277408 XM_015277409 XM_015277946 XM_015281098 XM_015281101 XM_015281102 XM_015290307 XM_015296607 XM_015296610 XM_015296612
